Set: PMC7531330-Table 4.xlsx-Up-Supplementary Table S4 Up-regulated Genes In RNA-seq Data From HTC116 P53- - Transfected Cell Line
Species: Homo sapiens
Database: Enrichr library Rummagene signatures
Study: PMC7531330
Set type: gene sets mined from supplementary tables of open-access papers
Resource: https://rummagene.com/

Labelled up (58):
- ALKBH6 (alkB homolog 6, nucleotide demethylase)
- ALS2CL (ALS2 C-terminal like)
- ANKHD1 (ankyrin repeat and KH domain containing 1)
- ANKHD1-EIF4EBP3 (ANKHD1-EIF4EBP3 readthrough)
- ARMC9 (armadillo repeat containing 9)
- ATF3 (activating transcription factor 3)
- BAMBI (BMP and activin membrane bound inhibitor)
- BIRC3 (baculoviral IAP repeat containing 3)
- CEBPA (CCAAT enhancer binding protein alpha)
- CHRFAM7A (CHRNA7 (exons 5-10) and FAM7A (exons A-E) fusion)
- CHRNA7 (cholinergic receptor nicotinic alpha 7 subunit)
- CYB561D1 (cytochrome b561 family member D1)
- DUOX1 (dual oxidase 1)
- DUSP2 (dual specificity phosphatase 2)
- GDF15 (growth differentiation factor 15)
- GPR137B (G protein-coupled receptor 137B)
- GRIN1 (glutamate ionotropic receptor NMDA type subunit 1)
- HES1 (hes family bHLH transcription factor 1)
- HOXA11 (homeobox A11)
- IFIH1 (interferon induced with helicase C domain 1)
- IRF7 (interferon regulatory factor 7)
- KLF11 (KLF transcription factor 11)
- KLHL28 (kelch like family member 28)
- MARCKS (myristoylated alanine rich protein kinase C substrate)
- MOK (MOK protein kinase)
- NIPAL2 (NIPA like domain containing 2)
- PALM3 (paralemmin 3)
- PARP9 (poly(ADP-ribose) polymerase family member 9)
- PDE3B (phosphodiesterase 3B)
- PHLDB3 (pleckstrin homology like domain family B member 3)
- PTRH1 (peptidyl-tRNA hydrolase 1 homolog)
- RAB20 (RAB20, member RAS oncogene family)
- RAP1A (RAP1A, member of RAS oncogene family)
- RUMY1 (regulator of UNG2 and MKLN1 interacting yippee protein 1)
- RUMY2 (RUMY family member 2)
- RUMY3 (RUMY family member 3)
- RUMY4 (RUMY family member 4)
- SGCB (sarcoglycan beta)
- SLC44A3 (solute carrier family 44 member 3)
- SLC45A1 (solute carrier family 45 member 1)
- SMAD1 (SMAD family member 1)
- SULT1A1 (sulfotransferase family 1A member 1)
- SULT1A2 (sulfotransferase family 1A member 2)
- SULT1A3 (sulfotransferase family 1A member 3)
- SULT1A4 (sulfotransferase family 1A member 4)
- SUSD2 (sushi domain containing 2)
- TEN1 (TEN1 subunit of CST complex)
- TMEM160 (transmembrane protein 160)
- U2AF1 (U2 small nuclear RNA auxiliary factor 1)
- VDR (vitamin D receptor)
- ZBTB18 (zinc finger and BTB domain containing 18)
- ZNF668 (zinc finger protein 668)
- ZNF691 (zinc finger protein 691)
- ZNG1A (Zn regulated GTPase metalloprotein activator 1A)
- ZNG1B (Zn regulated GTPase metalloprotein activator 1B)
- ZNG1C (Zn regulated GTPase metalloprotein activator 1C)
- ZNG1E (Zn regulated GTPase metalloprotein activator 1E)
- ZNG1F (Zn regulated GTPase metalloprotein activator 1F)
